insulin-like growth factor receptor signaling pathway
Mus musculus, miEAA, miRPathDB GO Biological process mature

microRNAs (2):
mmu-miR-664-3p mmu-miR-503-5p
